Organism: Homo sapiens
Source: Probes & Drugs

Targets (5):
- DRD2 (dopamine receptor D2): cellular pActivity 7.82
- HTR2A (5-hydroxytryptamine receptor 2A): cellular pActivity 9.48
- KCNH2 (potassium voltage-gated channel subfamily H member 2): cellular pActivity 5.66
- HTR1A (5-hydroxytryptamine receptor 1A): biochemical pActivity 8.96
- ADRA1A (adrenoceptor alpha 1A): cellular pActivity 8.5

Compound: PD092230
